Organism: Drosophila melanogaster
Source: Gene Ontology annotations
Aspect: biological process
Evidence codes: IMP mutant phenotype

Genes annotated directly (1):
- Nedd8 (Nedd8 ubiquitin like modifier): involved in, IMP PMID:12231629

GO term: regulation of ubiquitin-protein transferase activity
Any process that modulates the frequency, rate or extent of ubiquitin transferase activity.
Identifier: GO:0051438
Synonyms: regulation of ubiquitin transferase activity
Parent terms: is a regulation of transferase activity
